Epiperipatus biolleyi: curated Gene Ontology annotations
Source: UniProt-GOA
Evidence codes: ISS sequence or structural similarity

mitochondrial inner membrane (cellular component, GO:0005743)
- mt:Cyt-b (Cytochrome b): located in, ISS
